Senior-Loken syndrome
Caenorhabditis elegans, Alliance of Genome Resources disease annotations

A syndrome characterized by progressive wasting of the filtering unit of the kidney (nephronophthisis), with or without medullary cystic renal disease, and progressive eye disease.

Identifier: DOID:0050576
Synonyms: juvenile nephronophthisis with Leber amaurosis; renal dysplasia and retinal aplasia; renal dysplasia retinal aplasia; renal-retinal syndrome; Senior-Løken syndrome
Parent terms: is a autosomal recessive disease; is a Leber congenital amaurosis; is a syndrome; is a cystic kidney disease; is a Hereditary Optic Atrophies
Child terms with annotated genes: Senior-Loken syndrome 1 (1); Senior-Loken syndrome 4 (1); Senior-Loken syndrome 8 (1); Senior-Loken syndrome 9 (1)
Evidence codes: IEA electronic annotation

Associated genes (2):
- tmem-218 (uncharacterized protein): implicated via orthology, IEA based on Tmem218 (Mmu)
- dyf-2 (WD repeat-containing protein dyf-2): implicated via orthology, IEA based on WDR19 (Hsa)

Further genes annotated to more specific terms (3):
dyf-11, nphp-4, nphp-1
